Organism: Mus musculus
Source: TFLink, small- and large-scale evidence (part 2 of 3)

Targets, continued:
Gm20708, Gm21738, Gm21974, Gm21981, Gm21985, Gm21992, Gm26596, Gm26620, Gm26920, Gm26938, Gm27021, Gm27029, Gm28036, Gm28042, Gm28043, Gm28047, Gm28051, Gm28778, Gm29394, Gm29427, Gm29609, Gm2a, Gm3336, Gm3625, Gm37240,
Gm37988, Gm4131, Gm42791, Gm42878, Gm43517, Gm43552, Gm43720, Gm43738, Gm44503, Gm49342, Gm49486, Gm5113, Gm5148, Gm5447, Gm5464, Gm5468, Gm5475, Gm5617, Gm6658, Gm7008, Gm9776, Gm9821, Gm9903, Gm9922, Gm9925,
Gm9949, Gm9955, Gm9958, Gmcl1, Gmds, Gmeb2, Gmfb, Gmfg, Gmip, Gmnn, Gmppb, Gmpr, Gmpr2, Gmps, Gna11, Gnai1, Gnai2, Gnal, Gnaq, Gnas, Gnaz, Gnb1, Gnb1l, Gnb2, Gne,
Gng10, Gng12, Gng5, Gngt2, Gnl1, Gnl2, Gnl3, Gnmt, Gnpat, Gnpda1, Gnpda2, Gnpnat1, Gnptab, Golga1, Golga2, Golga3, Golga4, Golga5, Golga7, Golgb1, Golph3, Golt1b, Gon7, Gopc, Gorab,
Gorasp1, Gorasp2, Gosr2, Got1, Gpaa1, Gpalpp1, Gpank1, Gpat3, Gpat4, Gpatch1, Gpatch11, Gpatch2, Gpatch2l, Gpatch8, Gpbp1, Gpbp1l1, Gpc2, Gpc4, Gpc5, Gpc6, Gpcpd1, Gpd1, Gpd2, Gphn, Gphr,
Gpi1, Gpkow, Gpn1, Gpn2, Gpn3, Gpr107, Gpr108, Gpr135, Gpr137, Gpr137c, Gpr139, Gpr146, Gpr155, Gpr156, Gpr160, Gpr176, Gpr180, Gpr19, Gpr3, Gpr37, Gpr4, Gpr63, Gpr68, Gpr85, Gprasp3,
Gprc5c, Gprin3, Gps1, Gps2, Gpsm1, Gpsm2, Gpt, Gpt2, Gpx1, Gpx3, Gpx4, Gramd1a, Gramd1b, Gramd2a, Gramd2b, Gramd4, Grb14, Grb2, Grcc10, Greb1, Greb1l, Grem1, Grem2, Grhl1, Grhl2,
Grhpr, Grid1, Grik4, Grin1, Grin2a, Grin2b, Grin2c, Grin3a, Grin3b, Grina, Grk2, Grk3, Grk4, Grk5, Grk6, Grm2, Grm6, Grm8, Grp, Grpel1, Grpel2, Grsf1, Grtp1, Grwd1, Gsap,
Gscdt, Gsdmd, Gsdme, Gse1, Gsk3a, Gsk3b, Gskip, Gsn, Gspt1, Gspt2, Gss, Gstcd, Gstm1, Gstm4, Gstm5, Gsto1, Gsto2, Gstp1, Gstz1, Gtf2a1, Gtf2a2, Gtf2b, Gtf2e1, Gtf2e2, Gtf2f2,
Gtf2h1, Gtf2h2, Gtf2h3, Gtf2h4, Gtf2h5, Gtf2i, Gtf2ird1, Gtf2ird2, Gtf3a, Gtf3c1, Gtf3c2, Gtf3c3, Gtf3c4, Gtf3c5, Gtf3c6, Gtpbp1, Gtpbp10, Gtpbp2, Gtpbp3, Gtpbp4, Gtpbp6, Gtse1, Gucd1, Gucy1a1, Gucy1a2,
Guf1, Guk1, Gulp1, Gusb, Gypc, Gys1, Gzf1, H13, H1f0, H1f1, H1f3, H1f4, H2-K1, H2-Q10, H2-Q4, H2-Q6, H2-T13, H2-T23, H2-T5, H2ac1, H2ac11, H2ac13, H2ac18, H2ac20, H2ac22,
H2ac23, H2ac25, H2ac4, H2ac6, H2ac7, H2ac8, H2aj, H2ax, H2az1, H2az2, H2bc1, H2bc21, H2bc3, H2bc4, H3-3a, H3c2, H4c1, H60b, H6pd, Habp4, Hacd1, Hacd2, Hacd3, Hace1, Hacl2,
Hadha, Hadhb, Hagh, Hap1, Hapln4, Harbi1, Has3, Haspin, Hat1, Haus1, Haus2, Haus3, Haus4, Haus6, Haus7, Haus8, Hbegf, Hbp1, Hbs1l, Hccs, Hcfc1, Hcfc2, Hck, Hcn2, Hcn3,
Hcrtr1, Hdac1, Hdac11, Hdac4, Hdac5, Hdac6, Hdac7, Hddc2, Hddc3, Hdgf, Hdgfl2, Hdgfl3, Hdhd2, Hdhd3, Hdhd5, Hdlbp, Heatr3, Heatr5a, Heatr5b, Heatr6, Heca, Hectd1, Hectd2, Hectd3, Hectd4,
Heg1, Helb, Hells, Helq, Helz, Hemk1, Hemk2, Henmt1, Herc1, Herc2, Herc3, Herpud1, Herpud2, Hes1, Hes2, Hes6, Hexa, Hexb, Hexd, Hexim1, Hexim2, Hey2, Heyl, Hfe, Hgfac,
Hgh1, Hgs, Hgsnat, Hhat, Hhex, Hibadh, Hibch, Hic1, Hic2, Hid1, Hif1a, Hif1an, Higd1a, Hilpda, Hinfp, Hint1, Hint2, Hint3, Hip1, Hipk1, Hipk2, Hipk3, Hira, Hirip3, Hist1h2ap,
Hivep1, Hivep2, Hivep3, Hjurp, Hk2, Hlcs, Hlf, Hltf, Hlx, Hmbox1, Hmces, Hmcn1, Hmcn2, Hmg20a, Hmg20b, Hmga1, Hmga2, Hmgb1, Hmgb2, Hmgb3, Hmgcl, Hmgcr, Hmgcs1, Hmgn1, Hmgn2,
Hmgn3, Hmgxb3, Hmgxb4, Hmmr, Hmox1, Hmox2, Hmx1, Hmx2, Hnf1a, Hnf1b, Hnf4a, Hnrnpa0, Hnrnpa1, Hnrnpa2b1, Hnrnpa3, Hnrnpab, Hnrnpd, Hnrnpdl, Hnrnpf, Hnrnph1, Hnrnph3, Hnrnpk, Hnrnpl, Hnrnpll, Hnrnpm,
Hnrnpr, Hnrnpu, Hnrnpul1, Hoga1, Homer1, Homer3, Homez, Hook1, Hook2, Hook3, Hopx, Hormad1, Hormad2, Hoxa1, Hoxa11, Hoxa4, Hoxa6, Hoxa7, Hoxa9, Hoxb1, Hoxb9, Hoxc10, Hoxc4, Hoxc5, Hoxc8,
Hoxd1, Hoxd10, Hoxd13, Hp1bp3, Hpca, Hpcal1, Hpcal4, Hpd, Hpf1, Hpgd, Hpn, Hprt1, Hps1, Hps3, Hps4, Hps5, Hps6, Hpx, Hras, Hrh2, Hrh3, Hrk, Hs1bp3, Hs2st1, Hs3st1,
Hs3st3a1, Hs3st3b1, Hs3st6, Hs6st1, Hs6st3, Hsbp1, Hscb, Hsd17b10, Hsd17b12, Hsd17b2, Hsd17b4, Hsd17b7, Hsd17b8, Hsdl1, Hsdl2, Hsf1, Hsf2, Hsf4, Hsf5, Hsp90aa1, Hsp90ab1, Hsp90b1, Hspa12a, Hspa14, Hspa1b,
Hspa2, Hspa4, Hspa4l, Hspa5, Hspa8, Hspa9, Hspb1, Hspb6, Hspb8, Hspb9, Hspbap1, Hspd1, Hspe1, Hspg2, Hsph1, Htatsf1, Htr1b, Htr4, Htra2, Htra3, Hunk, Hus1, Huwe1, Hyal1, Hyal2,
Hycc1, Hycc2, Hyi, Hykk, Hyls1, Hyou1, Hypk, Iah1, Iars1, Iars2, Iba57, Ibtk, Ica1, Ica1l, Icam1, Icam5, Ice1, Ice2, Icmt, Icosl, Id2, Id3, Id4, Idh1, Idh2,
Idh3a, Idh3b, Idh3g, Idi1, Ids, Idua, Ier3ip1, Ier5, Ier5l, Iffo1, Iffo2, Ifi27l2b, Ifih1, Ifitm3, Ifnar1, Ifnar2, Ifngr1, Ifngr2, Ifrd1, Ifrd2, Ift122, Ift140, Ift172, Ift20, Ift25,
Ift38, Ift43, Ift46, Ift52, Ift54, Ift56, Ift57, Ift74, Ift80, Ift81, Ift88, Igdcc3, Igf1, Igf2, Igf2bp1, Igf2bp2, Igf2r, Igfbp1, Igfbp2, Igfbp4, Igfbp7, Ighmbp2, Igsf10, Igsf11, Igsf3,
Igsf8, Igsf9, Ihh, Ik, Ikbip, Ikbkb, Ikbkg, Ikzf3, Ikzf4, Ikzf5, Il10ra, Il10rb, Il11ra1, Il12rb2, Il13ra1, Il15ra, Il17b, Il17d, Il17ra, Il17rb, Il17rd, Il1r1, Il1rap, Il20ra, Il27ra,
Il3ra, Il4i1, Il4ra, Il6ra, Il6st, Il7, Ildr2, Ilf3, Ilk, Ilkap, Ilrun, Immp1l, Immp2l, Immt, Imp4, Impa1, Impa2, Impdh1, Impdh2, Inafm1, Inava, Inca1, Inf2, Ing1, Ing2,
Ing3, Ing5, Inhba, Inhbe, Inhca, Inka1, Inka2, Ino80, Ino80b, Ino80c, Ino80d, Ino80e, Inpp1, Inpp4a, Inpp5a, Inpp5b, Inpp5e, Inpp5f, Inpp5k, Inppl1, Insc, Insig1, Insig2, Insl3, Insr,
Insrr, Insyn1, Insyn2a, Ints1, Ints10, Ints11, Ints12, Ints13, Ints14, Ints2, Ints3, Ints5, Ints6, Ints7, Ints8, Ints9, Intu, Invs, Ip6k2, Ipmk, Ipo11, Ipo13, Ipo4, Ipo5, Ipo7,
Ipo8, Ipo9, Ipp, Ippk, Iqank1, Iqcb1, Iqcc, Iqce, Iqcg, Iqch, Iqck, Iqgap1, Iqgap2, Iqgap3, Iqsec1, Iqsec3, Irag2, Irak1, Irak2, Irak3, Irak4, Ireb2, Irf1, Irf2, Irf2bp1,
Irf2bp2, Irf2bpl, Irf3, Irf5, Irf6, Irf8, Irgm2, Irs1, Irs2, Irx2, Irx5, Irx6, Isca1, Isca2, Iscu, Isg20l2, Isl1, Isl2, Ism2, Isoc1, Ist1, Isy1, Isyna1, Itch, Itfg1,
Itfg2, Itga2b, Itga3, Itga8, Itga9, Itgav, Itgb1, Itgb1bp1, Itgb3bp, Itgb4, Itgb5, Itgb8, Itgbl1, Itih1, Itih5, Itm2b, Itm2c, Itpa, Itpk1, Itpkc, Itpr1, Itpr2, Itpr3, Itprid2, Itprip,
Itpripl1, Itsn1, Itsn2, Ivd, Ivns1abp, Iws1, Izumo4, Jade1, Jade3, Jag1, Jak2, Jak3, Jakmip1, Jam2, Jam3, Jarid2, Jazf1, Jcad, Jdp2, Jkamp, Jmjd1c, Jmjd4, Jmjd6, Jmjd7, Jmjd8,
Jmy, Josd1, Josd2, Jph3, Jpt1, Jpt2, Jtb, Jun, Junb, Jup, Kalrn, Kank2, Kank3, Kank4, Kansl1, Kansl1l, Kansl2, Kansl3, Kars1, Kat14, Kat2a, Kat2b, Kat6a, Kat6b, Kat7,
Katna1, Katnal1, Katnbl1, Katnip, Kazald1, Kbtbd12, Kbtbd13, Kbtbd2, Kbtbd3, Kbtbd4, Kbtbd6, Kbtbd7, Kbtbd8, Kcmf1, Kcna3, Kcna6, Kcnab2, Kcnb1, Kcnb2, Kcnc2, Kcnc3, Kcnd3, Kcne1, Kcng3, Kcnh3,
Kcnh4, Kcnh6, Kcnj12, Kcnj2, Kcnj4, Kcnj8, Kcnk1, Kcnk5, Kcnk6, Kcnk9, Kcnn1, Kcnn2, Kcnq1, Kcnq3, Kcnq4, Kcns1, Kcp, Kctd1, Kctd10, Kctd12, Kctd13, Kctd15, Kctd17, Kctd18, Kctd20,
Kctd21, Kctd3, Kctd5, Kctd6, Kctd7, Kctd9, Kdelr1, Kdelr2, Kdg4, Kdm1a, Kdm1b, Kdm2b, Kdm3a, Kdm3b, Kdm4a, Kdm4b, Kdm4d, Kdm5a, Kdm5b, Kdm5c, Kdm6a, Kdm6b, Kdsr, Keap1, Khdc4,
Khdrbs1, Khdrbs2, Khk, Khnyn, Khsrp, Kiaa0100, Kiaa0895, Kidins220, Kif11, Kif13a, Kif13b, Kif14, Kif15, Kif16b, Kif17, Kif18a, Kif18b, Kif19a, Kif1b, Kif1c, Kif20b, Kif21b, Kif23, Kif24, Kif26a,
Kif26b, Kif2a, Kif2c, Kif3a, Kif3b, Kif3c, Kif5b, Kif5c, Kif7, Kif9, Kifap3, Kifbp, Kifc1, Kifc2, Kifc3, Kifc5b, Kin, Kirrel2, Kiss1r, Kitl, Kiz, Klc1, Klc2, Klc3, Klf10,
Klf11, Klf13, Klf16, Klf2, Klf3, Klf4, Klf7, Klf9, Klhdc1, Klhdc10, Klhdc2, Klhdc4, Klhdc8a, Klhdc8b, Klhl10, Klhl11, Klhl12, Klhl15, Klhl17, Klhl18, Klhl2, Klhl22, Klhl24, Klhl25, Klhl26,
Klhl28, Klhl32, Klhl35, Klhl36, Klhl7, Klhl9, Klk8, Kmt2a, Kmt2b, Kmt2d, Kmt2e, Kmt5a, Kmt5b, Kmt5c, Knop1, Knstrn, Kntc1, Kpna1, Kpna2, Kpna3, Kpna4, Kpna6, Kpnb1, Kptn, Krabd3,
Kras, Krcc1, Kremen1, Kri1, Krit1, Krt18, Krt80, Krt87, Krtcap2, Krtcap3, Ksr1, Kxd1, Kyat1, Kyat3, L1td1, L2hgdh, L3hypdh, L3mbtl1, L3mbtl2, L3mbtl3, Lacc1, Lactb, Lactb2, Lag3, Lage3,
Lama1, Lama5, Lamb2, Lamb3, Lamc1, Lamc2, Lamc3, Lamp1, Lamp2, Lamp5, Lamtor1, Lamtor2, Lamtor3, Lamtor5, Lancl1, Lancl2, Lap3, Large1, Large2, Larp1, Larp1b, Larp4, Larp4b, Larp6, Larp7,
Lars2, Las1l, Lasp1, Lat2, Lats1, Lats2, Lbh, Lbhd1, Lbhd2, Lbp, Lbr, Lca5, Lca5l, Lcat, Lck, Lclat1, Lcmt1, Lcmt2, Lcor, Lcorl, Lcp1, Ldaf1, Ldah, Ldb1, Ldha,
Ldlrad3, Ldlrad4, Ldlrap1, Lef1, Lekr1, Lemd2, Lemd3, Leng8, Leo1, Lepr, Leprot, Leprotl1, Letm1, Letmd1, Lfng, Lgals12, Lgals3, Lgals3bp, Lgals7, Lgals8, Lgalsl, Lgi3, Lgmn, Lgr4, Lgr5,
Lhb, Lhfpl2, Lhfpl6, Lhpp, Lhx1, Lhx2, Lhx3, Lhx4, Lias, Lifr, Lig1, Lig3, Lig4, Lima1, Limch1, Limd2, Limk1, Limk2, Lims1, Lims2, Lin52, Lin54, Lin7b, Lin7c, Lin9,
Lingo1, Lingo2, Lins1, Lipa, Lipg, Lipt1, Lipt2, Litaf, Lix1l, Llgl1, Llgl2, Llph, Lman1, Lman2l, Lmbr1, Lmbr1l, Lmbrd1, Lmbrd2, Lmcd1, Lmf1, Lmf2, Lmln, Lmna, Lmnb1, Lmnb2,
Lmo2, Lmo4, Lmo7, Lmtk2, Lmtk3, Lnpep, Lnpk, Lnx2, Lonp1, Lonp2, Lonrf3, Loxl4, Lpar1, Lpar2, Lpcat1, Lpcat2, Lpcat3, Lpcat4, Lpgat1, Lpin1, Lpin2, Lpl, Lrat, Lratd1, Lrba,
Lrch3, Lrch4, Lrfn2, Lrig1, Lrig2, Lrig3, Lrmda, Lrp1, Lrp11, Lrp12, Lrp1b, Lrp3, Lrp4, Lrp6, Lrp8, Lrpap1, Lrpprc, Lrr1, Lrrc1, Lrrc10b, Lrrc14, Lrrc2, Lrrc20, Lrrc24, Lrrc27,
Lrrc28, Lrrc3, Lrrc38, Lrrc4, Lrrc40, Lrrc41, Lrrc42, Lrrc45, Lrrc46, Lrrc47, Lrrc4b, Lrrc51, Lrrc56, Lrrc57, Lrrc58, Lrrc59, Lrrc61, Lrrc63, Lrrc75a, Lrrc75b, Lrrc8a, Lrrc8b, Lrrc8c, Lrrc8d, Lrrcc1,
Lrrfip1, Lrrfip2, Lrriq3, Lrrk1, Lrsam1, Lrwd1, Lsm1, Lsm10, Lsm11, Lsm12, Lsm14a, Lsm14b, Lsm2, Lsm3, Lsm4, Lsm5, Lsm6, Lsm7, Lsm8, Lsr, Lss, Lta4h, Ltb, Ltbp1, Ltbp2,
Ltbp4, Ltbr, Ltk, LTO1, Ltv1, Luc7l, Luc7l2, Luc7l3, Luzp1, Lxn, Ly6e, Ly6g6c, Ly75, Lyar, Lyn, Lypd1, Lypd3, Lypd4, Lypd6b, Lypla1, Lypla2, Lyplal1, Lyrm1, Lyrm2, Lyrm4,
Lyrm7, Lyrm9, Lyset, Lysmd2, Lysmd3, Lysmd4, Lyst, Lyzl4, Lzic, Lztfl1, Lztr1, Lzts2, Lzts3, M6pr, Macf1, Macir, Maco1, Macrod1, Macrod2, Macroh2a1, Mad1l1, Mad2l1, Mad2l1bp, Mad2l2, Madd,
Maea, Mael, Maf, Maf1, Mafa, Mafb, Maff, Mafg, Mafk, Mageb3, Maged1, Mageh1, Magel2, Magi1, Magi3, Magix, Magohb, Magt1, Maip1, Mak, Mak16, Mal, Mall, Malsu1, Malt1,
Mamdc4, Maml1, Maml3, Mamld1, Mamstr, Man1a, Man1a2, Man1b1, Man1c1, Man2a2, Man2b1, Man2b2, Man2c1, Manba, Manbal, Manea, Manf, Maob, Map10, Map1a, Map1lc3a, Map1lc3b, Map1s, Map2, Map2k1,
Map2k2, Map2k3, Map2k4, Map2k5, Map2k7, Map3k1, Map3k10, Map3k11, Map3k12, Map3k14, Map3k2, Map3k20, Map3k3, Map3k4, Map3k5, Map3k6, Map3k7, Map3k8, Map3k9, Map4, Map4k1, Map4k2, Map4k5, Map7, Map7d1,
Map9, Mapda, Mapk1, Mapk13, Mapk14, Mapk15, Mapk1ip1, Mapk1ip1l, Mapk3, Mapk4, Mapk6, Mapk7, Mapk8, Mapk8ip2, Mapk8ip3, Mapk9, Mapkap1, Mapkapk2, Mapkapk3, Mapkapk5, Mapkbp1, Mapre1, Mapre2, Mapre3, Mapt,
Marchf10, Marchf2, Marchf3, Marchf4, Marchf5, Marchf6, Marchf7, Marchf8, Marchf9, Marcksl1, Marf1, Mark2, Mark3, Mars1, Mars2, Marveld1, Marveld2, Marveld3, Maskbp3, Mast1, Mast2, Mast3, Mast4, Mastl, Mat2a,
Mat2b, Matcap1, Matk, Matn1, Matn2, Matn3, Matn4, Matr3, Mau2, Mavs, Max, Mb21d2, Mbd2, Mbd3, Mbd4, Mbd5, Mbd6, Mblac2, Mbnl1, Mbnl2, Mboat2, Mboat7, Mbp, Mbtd1, Mbtps1,
Mbtps2, Mcam, Mcat, Mcc, Mccc1, Mccc2, Mcee, Mcf2l, Mcfd2, Mcidas, Mcl1, Mcm10, Mcm2, Mcm3, Mcm3ap, Mcm4, Mcm6, Mcm7, Mcm8, Mcmbp, Mcmdc2, Mcoln1, Mcph1, Mcrip1, Mcrip2,
Mcrs1, Mctp1, Mctp2, Mcts2, Mcu, Mcub, Mcur1, Mdc1, Mdfi, Mdfic, Mdga1, Mdh2, Mdm2, Mdm4, Mdn1, Mdp1, Me1, Me2, Me3, Mea1, Meaf6, Meak7, Mecom, Mecp2, Mecr,
Med1, Med10, Med11, Med12, Med12l, Med13, Med13l, Med14, Med15, Med16, Med17, Med18, Med20, Med21, Med22, Med25, Med26, Med27, Med28, Med29, Med30, Med31, Med4, Med6, Med7,
Med8, Med9, Mef2a, Mef2c, Mef2d, Megf10, Megf6, Megf8, Megf9, Meig1, Meiob, Meiosin, Meis1, Meis2, Meis3, Melk, Memo1, Men1, Mepce, Mertk, Mesd, Mest, Met, Metap1, Metap1d,
Metap2, Metrn, Metrnl, Mettl1, Mettl13, Mettl14, Mettl15, Mettl16, Mettl18, Mettl21a, Mettl22, Mettl23, Mettl24, Mettl25, Mettl25b, Mettl27, Mettl28, Mettl4, Mettl5, Mettl6, Mettl8, Mettl9, Mex3a, Mex3c, Mex3d,
Mfap1a, Mfap1b, Mfap3, Mfap3l, Mff, Mfge8, Mfhas1, Mfn1, Mfn2, Mfng, Mfrp, Mfsd1, Mfsd11, Mfsd12, Mfsd2a, Mfsd2b, Mfsd6, Mfsd8, Mga, Mgarp, Mgat1, Mgat2, Mgat4a, Mgat4b, Mgat5,
Mgat5b, Mgll, Mgme1, Mgmt, Mgst1, Mgst3, Mia2, Mia3, Mib1, Mib2, Mical1, Mical2, Mical3, Micall2, Micos10, Micu1, Micu2, Mid1ip1, Mideas, Midn, Mief1, Mief2, Mien1, Mier1, Mier2,
Mier3, Mif4gd, Miga1, Miga2, Miip, Mims1, Mims2, Minar1, Mindy1, Mindy2, Mindy3, Mindy4, Mink1, Minpp1, Mipol1, Mis12, Mis18a, Mis18bp1, Misp, Misp3, Mitd1, Mix23, Mki67, Mkks, Mkln1,
Mknk1, Mknk2, Mkrn1, Mkrn2, Mks1, Mkx, Mlec, Mlf1, Mlf2, Mlh1, Mlh3, Mllt1, Mllt10, Mllt11, Mllt3, Mlph, Mlx, Mlxip, Mlxipl, Mlycd, Mmaa, Mmab, Mmadhc, Mmd, Mme,
Mmgt1, Mmgt2, Mmp11, Mmp14, Mmp15, Mmp16, Mmp17, Mmp23, Mmp28, Mms19, Mms22l, Mmut, Mn1, Mnat1, Mnd1, Mnmip1, Mnt, Mnx1, Moap1, Mob1a, Mob1b, Mob2, Mob3a, Mob3b, Mob3c,
Mob4, Mocos, Mocs1, Mocs2, Mocs3, Mogat1, Mogat2, Mok, Mon1a, Mon1b, Mon2, Morc1, Morc2a, Morc3, Morc4, Morf4l1, Morf4l2, Morn1, Morn2, Morn3, Morn5, Mospd2, Mospd3, Mov10, Mov10l1,
Mpc1, Mpc2, Mpdu1, Mpdz, Mpg, Mphosph10, Mphosph6, Mphosph8, Mplkip, Mpnd, Mpp3, Mpp7, Mprip, Mpst, Mpv17, Mpv17l, Mpv17l2, Mpz, Mpzl1, Mpzl2, Mras, Mreg, Mrfap1, Mrgbp, Mri1,
Mrm1, Mrm2, Mrm3, Mrnip, Mroh1, Mroh6, Mrpl1, Mrpl10, Mrpl11, Mrpl12, Mrpl13, Mrpl14, Mrpl15, Mrpl17, Mrpl18, Mrpl19, Mrpl2, Mrpl20, Mrpl21, Mrpl28, Mrpl3, Mrpl30, Mrpl32, Mrpl33, Mrpl34,
Mrpl37, Mrpl38, Mrpl39, Mrpl4, Mrpl40, Mrpl41, Mrpl42, Mrpl43, Mrpl44, Mrpl45, Mrpl46, Mrpl47, Mrpl48, Mrpl49, Mrpl51, Mrpl52, Mrpl53, Mrpl54, Mrpl55, Mrpl57, Mrpl58, Mrpl9, Mrps10, Mrps11, Mrps12,
Mrps14, Mrps15, Mrps16, Mrps17, Mrps18a, Mrps18b, Mrps18c, Mrps2, Mrps21, Mrps22, Mrps23, Mrps24, Mrps25, Mrps26, Mrps27, Mrps28, Mrps30, Mrps33, Mrps34, Mrps35, Mrps5, Mrps6, Mrps7, Mrrf, Mrs2,
Mrtfa, Mrtfb, Mrto4, Msantd2, Msh2, Msh3, Msh4, Msh5, Msh6, Msi2, Msl1, Msl2, Msl3, Msmo1, Msn, Msrb2, Mst1r, Msto1, Msx1, Msx3, Mt1, Mt2, Mt3, Mta1, Mta2,
Mtarc1, Mtarc2, Mtbp, Mtch1, Mtch2, Mtcl1, Mtcl2, Mtcp1, Mtdh, Mterf3, Mterf4, Mtf1, Mtf2, Mtfmt, Mtfp1, Mtfr1, Mtfr1l, Mtfr2, Mtg1, Mtg2, Mthfd1, Mthfd2l, Mthfr, Mthfsd, Mtif2,
Mtif3, Mtln, Mtmr1, Mtmr10, Mtmr12, Mtmr14, Mtmr2, Mtmr4, Mtmr6, Mtmr9, Mtnap1, Mtnr1a, Mto1, Mtor, Mtres1, Mtrex, Mtrf1l, Mtrr, Mtss1, Mtss2, Mttp, Mturn, Mtus1, Mtus2, Mtx1,
Mtx2, Mtx3, Mul1, Mus81, Mutyh, Mvb12b, Mvk, Mxd1, Mxd3, Mxd4, Mxi1, Mxra8, Myadm, Mybbp1a, Mybl2, Mybpc2, Myc, Mycbp, Mycbp2, Mycl, Mycn, Myd88, Mydgf, Myef2, Myg1,
Myh10, Myh14, Myh7b, Myh9, Myl12a, Myl12b, Myl4, Myl6, Myl6b, Mylip, Mylk, Mynn, Myo10, Myo15a, Myo15b, Myo18a, Myo19, Myo1b, Myo1c, Myo1d, Myo5a, Myo5b, Myo5c, Myo6, Myo9b,
Mypop, Myrf, Mysm1, Myzap, Mzf1, Mzt1, Mzt2, N4bp1, N4bp2, N4bp2l1, N4bp3, Naa10, Naa12, Naa15, Naa16, Naa20, Naa25, Naa30, Naa35, Naa38, Naa40, Naa50, Naa60, Naaa, Nab1,
Nab2, Nabp1, Nabp2, Nacc1, Nacc2, Nadk, Nadk2, Nadsyn1, Nae1, Naf1, Naga, Nagk, Nagpa, Nags, Nalf1, Nampt, Nanos1, Nanp, Nans, Nap1l1, Nap1l5, Napa, Napb, Napepld, Napg,
Narf, Nars1, Nasp, Nat10, Nat8f1, Nat9, Natd1, Nav2, Naxd, Naxe, Nbas, Nbea, Nbeal1, Nbeal2, Nbl1, Nbn, Ncam2, Ncapd2, Ncapg2, Ncaph, Ncaph2, Ncbp1, Ncbp2, Ncbp2as2, Ncbp3,
Ncdn, Nceh1, Nck1, Nck2, Nckap1, Nckap5l, Nckipsd, Ncln, Ncmap, Ncoa2, Ncoa4, Ncoa5, Ncoa6, Ncoa7, Ncor2, Ncstn, Ndc1, Ndc80, Nde1, Ndel1, Ndfip1, Ndfip2, Ndor1, Ndrg1, Ndrg2,
Ndrg3, Ndst1, Ndufa1, Ndufa10, Ndufa11, Ndufa12, Ndufa13, Ndufa2, Ndufa5, Ndufa6, Ndufa7, Ndufa8, Ndufa9, Ndufab1, Ndufaf2, Ndufaf3, Ndufaf4, Ndufaf5, Ndufaf6, Ndufaf7, Ndufaf8, Ndufb10, Ndufb11, Ndufb2, Ndufb3,
Ndufb4, Ndufb5, Ndufb6, Ndufb7, Ndufb8, Ndufb9, Ndufc1, Ndufc2, Ndufs1, Ndufs2, Ndufs3, Ndufs5, Ndufs6, Ndufs7, Ndufs8, Ndufv1, Ndufv2, Ndufv3, Nebl, Necab1, Necab2, Necab3, Necap1, Necap2, Nectin1,
Nectin2, Nectin3, Nectin4, Nedd1, Nedd4, Nedd8, Nedd9, Nefl, Nefm, Neil1, Neil2, Nek1, Nek11, Nek2, Nek3, Nek4, Nek5, Nek6, Nek7, Nek8, Nek9, Nelfa, Nelfb, Nelfcd, Nelfe,
Nell2, Nemp1, Nemp2, Net1, Neu1, Neu2, Neu3, Neurl1a, Neurl1b, Neurl2, Neurl4, Neurod1, Nexmif, Nexn, Nf1, Nf2, Nfat5, Nfatc2, Nfatc2ip, Nfe2l1, Nfe2l2, Nfe2l3, Nfia, Nfib, Nfic,
Nfil3, Nfix, Nfkb1, Nfkb2, Nfkbia, Nfkbib, Nfkbid, Nfkbie, Nfkbil1, Nfkbiz, Nfrkb, Nfs1, Nfu1, Nfx1, Nfxl1, Nfya, Nfyb, Nfyc, Ngdn, Ngf, Ngrn, Nhej1, Nherf1, Nhlrc2, Nhlrc3,
Niban1, Niban2, Niban3, Nicol1, Nid2, Nif3l1, Nifk, Nim1k, Ninj1, Ninl, Nip7, Nipa2, Nipal1, Nipal3, Nipbl, Nipsnap1, Nipsnap2, Nipsnap3b, Nisch, Nit1, Nit2, Nkain2, Nkain4, Nkapd1, Nkapl,
Nkd1, Nkd2, Nkiras1, Nkiras2, Nkrf, Nktr, Nkx1-2, Nkx2-2, Nkx3-1, Nle1, Nlgn2, Nlgn3, Nlk, Nln, Nlrx1, Nmbr, Nmd3, Nme1, Nme2, Nme3, Nme4, Nme6, Nme7, Nmi, Nmnat1,
Nmnat2, Nmnat3, Nmrk1, Nmt2, Nnat, Nnt, Noa1, Noazfp, Nob1, Nobox, Noc2l, Noc3l, Noc4l, Nod1, Nod2, Nol10, Nol12, Nol3, Nol4l, Nol6, Nol7, Nol8, Nol9, Nolc1, Nomo1,
Nono, Nop14, Nop16, Nop2, Nop53, Nop56, Nop58, Nop9, Nopchap1, Nos1, Nos1ap, Nosip, Notch1, Noto, Notum, Nova1, Nova2, Nox4, Noxo1, Npas2, Npas4, Npat, Npc1, Npcd, Npdc1,
Npepl1, Npepps, Npffr1, Nphp1, Nphp3, Nphp4, Nphs1, Npl, Nploc4, Npm1, Npm3, Npnt, Nppc, Npr1, Npr2, Nprl2, Nprl3, Nptn, Nptx2, Npy, Nqo2, Nr0b2, Nr1d1, Nr1d2, Nr1h2,
Nr1h3, Nr2c1, Nr2c2, Nr2c2ap, Nr2e1, Nr2f6, Nr3c2, Nr4a1, Nr4a2, Nr4a3, Nr5a2, Nradd, Nras, Nrbf2, Nrbp1, Nrbp2, Nrdc, Nrep, Nrf1, Nrg3, Nrip1, Nrip3, Nrm, Nrn1, Nrp2,
Nrros, Nrxn2, Nsa2, Nscme3l, Nsd2, Nsd3, Nsf, Nsfl1c, Nsg2, Nsl1, Nsmaf, Nsmce1, Nsmce2, Nsmce3, Nsmce4a, Nsmf, Nsrp1, Nsun2, Nsun3, Nsun5, Nsun6, Nsun7, Nt5c, Nt5c2, Nt5c3,
Nt5c3b, Nt5dc1, Nt5dc3, Nt5e, Nt5m, Ntan1, Ntaq1, Nthl1, Ntmt1, Ntn3, Ntn4, Ntn5, Ntng1, Ntng2, Ntpcr, Ntrk2, Nuak1, Nuak2, Nub1, Nubp1, Nubp2, Nubpl, Nucb1, Nucb2, Nucks1,
Nucleolin, Nudc, Nudcd1, Nudcd2, Nudt1, Nudt14, Nudt16, Nudt16l1, Nudt17, Nudt18, Nudt19, Nudt2, Nudt21, Nudt22, Nudt3, Nudt4, Nudt6, Nudt8, Nudt9, Nuf2, Nufip1, Nufip2, Numa1, Numb, Numbl,
Nup107, Nup133, Nup153, Nup155, Nup188, Nup205, Nup210, Nup214, Nup35, Nup37, Nup42, Nup50, Nup54, Nup85, Nup88, Nup93, Nupr2, Nus1, Nutf2, Nxf1, Nxpe3, Nxph3, Nxt1, Nyap1, Nynrin,
Oaf, Oard1, Oasl1, Oat, Oaz1, Oaz2, Obi1, Obsl1, Ocel1, Ociad1, Ocln, Ocrl, Ocstamp, Odad1, Odad3, Odad4, Odc1, Odf2, Odf2l, Odr4, Ofd1, Oga, Ogdh, Ogdhl, Ogfod1,
Ogfod2, Ogfod3, Ogfr, Ogfrl1, Ogg1, Ola1, Olfml2b, Olig2, Oma1, Onecut1, Onecut2, Onecut3, Opa1, Opa3, Ophn1, Oplah, Optc, Optn, Orai1, Orai2, Orc1, Orc2, Orc3, Orc4, Orc5,
Orc6, Ormdl1, Ormdl2, Os9, Osbp, Osbpl11, Osbpl1a, Osbpl2, Osbpl5, Osbpl6, Osbpl8, Osbpl9, Oser1, Osgep, Osgin1, Osgin2, Osmr, Osr2, Ost4, Ostc, Ostf1, Ostm1, Otub1, Otub2, Otud1,
Otud4, Otud5, Otud6b, Otud7b, Otulin, Otulinl, Otx1, Ovca2, Ovol2, Oxct1, Oxld1, Oxnad1, Oxr1, Oxsm, Oxsr1, P2rx2, P2rx3, P2rx4, P2rx5, P2rx7, P2ry1, P2ry2, P3h1, P3h2, P4ha1,
P4ha2, P4hb, P4htm, Pa2g4, Pabir1, Pabir2, Pabpc1, Pabpc2, Pabpc4, Pabpc4l, Pabpn1, Pacc1, Pacrg, Pacrgl, Pacs1, Pacs2, Pacsin2, Pacsin3, Padi2, Padi4, Paf1, Pafah1b1, Pafah1b2, Pafah1b3, Pag1,
Paics, Paip2, Paip2b, Pak1, Pak1ip1, Pak2, Pak4, Pak6, Pakap, Palld, Palm, Palm3, Pals1, Pals2, Pam, Pam16, Pan3, Pank1, Pank2, Pank4, Panx1, Paox, Papln, Papola, Papolb,
Papolg, Papss1, Paqr3, Paqr5, Paqr7, Paqr8, Paqr9, Pard3, Pard3b, Pard6a, Pard6b, Parg, Park7, Parl, Parm1, Parn, Parp11, Parp12, Parp2, Parp3, Parp4, Parp6, Parp9, Parpbp, Pars2,
Parva, Parvb, Pask, Pate2, Patj, Patl1, Patl2, Patz1, Pawr, Pax2, Pax3, Pax5, Pax6, Paxbp1, Paxip1, Paxx, Pbk, Pbld1, Pbld2, Pbrm1, Pbx2, Pbx3, Pcbd1, Pcbd2, Pcbp1,
Pcbp2, Pcbp3, Pcbp4, Pcca, Pccb, Pcdh1, Pcdh10, Pcdh17, Pcdh7, Pcdh9, Pcdhac1, Pcdhgc3, Pced1a, Pced1b, Pcf11, Pcgf1, Pcgf2, Pcgf3, Pcgf6, Pcid2, Pcif1, Pck2, Pclo, Pcm1, Pcmt1,
Pcmtd1, Pcmtd2, Pcna, Pcnp, Pcnx1, Pcnx2, Pcnx3, Pcnx4, Pcolce, Pcolce2, Pcsk4, Pcsk5, Pcsk7, Pctp, Pcx, Pcyox1, Pcyox1l, Pcyt1a, Pcyt2, Pdap1, Pdcd10, Pdcd11, Pdcd2, Pdcd2l, Pdcd4,
Pdcd5, Pdcd6, Pdcl3, Pde10a, Pde11a, Pde12, Pde3b, Pde4a, Pde4c, Pde4d, Pde4dip, Pde5a, Pde6d, Pde7a, Pde7b, Pde8a, Pde9a, Pdf, Pdgfa, Pdgfc, Pdgfd, Pdgfra, Pdha1, Pdhx, Pdia3,
Pdia4, Pdia5, Pdia6, Pdik1l, Pdk1, Pdk2, Pdk3, Pdlim1, Pdlim2, Pdlim5, Pdlim7, Pdp1, Pdpk1, Pdpr, Pdrg1, Pds5a, Pds5b, Pdss1, Pdss2, Pdxdc1, Pdxk, Pdxp, Pdzd11, Pdzk1ip1, Pdzrn3,
Pea15a, Peak1, Pear1, Pebp1, Peds1, Peg10, Peg3, Peli1, Pelo, Pemt, Per1, Per2, Per3, Perp, Pet100, Pet117, Pex1, Pex10, Pex11a, Pex11b, Pex11g, Pex12, Pex13, Pex14, Pex16,
Pex3, Pex5, Pex7, Pfas, Pfdn2, Pfdn4, Pfdn6, Pfkfb2, Pfkfb3, Pfkfb4, Pfkp, Pfn1, Pfn2, Pfn4, Pgam1, Pgam5, Pgap2, Pgap3, Pgap4, Pgap6, Pgbd5, Pgd, Pgf, Pgghg, Pggt1b,
Pgk1, Pgls, Pgm1, Pgm2, Pgm2l1, Pgm3, Pgm5, Pgp, Pgpep1, Pgpep1l, Pgrmc1, Pgrmc2, Pgs1, Phactr3, Phactr4, Phax, Phb2, Phc3, Pheta1, Pheta2, Phf1, Phf12, Phf13, Phf14, Phf19,
Phf20, Phf21a, Phf21b, Phf23, Phf24, Phf3, Phf5a, Phf6, Phf7, Phf8, Phip, Phka1, Phkb, Phlda1, Phlda2, Phlda3, Phldb1, Phldb2, Phldb3, Phlpp1, Phlpp2, Phospho1, Phospho2, Phox2a, Phpt1,
Phrf1, Phtf1, Phtf2, Phyh, Phyhipl, Phykpl, Pi4k2a, Pi4ka, Pi4kb, Pianp, Pias1, Pias2, Pias3, Pias4, Picalm, Pick1, Pid1, Pierce2, Piezo1, Piezo2, Piga, Pigb, Pigc, Pigf, Pigg,
Pigh, Pigk, Pigl, Pigm, Pign, Pigo, Pigp, Pigq, Pigs, Pigt, Pigu, Pigv, Pigw, Pigx, Pigyl, Pigz, Pih1d1, Pih1d2, Pik3ap1, Pik3c2a, Pik3c3, Pik3ca, Pik3cb, Pik3cd, Pik3ip1,
Pik3r1, Pik3r2, Pik3r3, Pik3r4, Pik3r5, Pikfyve, Pim2, Pim3, Pimreg, Pin1, Pink1, Pinx1, Pip4k2a, Pip4k2b, Pip4k2c, Pip4p1, Pip5k1b, Pip5k1c, Pip5kl1, Pipox, Pir, Pisd, Pithd1, Pitpna, Pitpnb,
Pitpnc1, Pitpnm1, Pitpnm2, Pitrm1, Pitx1, Pitx2, Pitx3, Piwil1, Pja1, Pja2, Pjvk, Pkd1, Pkd2, Pkd2l2, Pkdcc, Pkia, Pkib, Pkig, Pkn1, Pkn2, Pkn3, Pknox1, Pknox2, Pkp1, Pkp2,
Pkp3, Pkp4, Pla2g12a, Pla2g2c, Pla2g6, Plaa, Plaat1, Plaat3, Plaat5, Plag1, Plagl1, Plagl2, Plau, Plbd2, Plcb1, Plcb2, Plcb3, Plcb4, Plcd1, Plcd3, Plcg1, Plcg2, Plch2, Plcl1, Plcl2,
Plcxd1, Plcxd2, Pld2, Pld3, Pld6, Plec, Plek2, Plekha1, Plekha2, Plekha3, Plekha4, Plekha6, Plekha7, Plekha8, Plekhb2, Plekhf1, Plekhf2, Plekhg1, Plekhg2, Plekhg3, Plekhg4, Plekhg5, Plekhh3, Plekhj1, Plekhm1,
Plekhm2, Plekhm3, Plekho1, Plekho2, Plin2, Plin5, Plk1, Plk2, Plk3, Plk5, Pllp, Plod1, Plod2, Plod3, Plp2, Plpbp, Plpp1, Plpp2, Plpp5, Plpp6, Plpp7, Plppr1, Plppr2, Plppr3, Plppr4,
Plrg1, Pls1, Plscr1, Plscr3, Pltp, Plxdc1, Plxdc2, Plxna1, Plxna2, Plxna3, Plxnb1, Plxnb2, Pm20d2, Pmaip1, Pmepa1, Pmm1, Pmm2, Pmp22, Pmpca, Pmpcb, Pms1, Pms2, Pmvk, Pnkd, Pnkp,
Pnldc1, Pnma1, Pnma2, Pnma8b, Pnn, Pno1, Pnp, Pnpla2, Pnpla3, Pnpla6, Pnpla7, Pnpla8, Pnpo, Pnpt1, Pnrc1, Pnrc2, Poc1a, Poc1b, Poc5, Podn, Podnl1, Podxl2, Pofut1, Pofut2, Pofut4,
Pogk, Poglut1, Pogz, Pola1, Polb, Pold1, Pold2, Pold3, Poldip2, Poldip3, Pole, Pole4, Polg, Polg2, Polh, Poli, Polk, Poll, Polm, Poln, Polr1a, Polr1b, Polr1c, Polr1d, Polr1e,
Polr1f, Polr1g, Polr2a, Polr2b, Polr2d, Polr2e, Polr2f, Polr2h, Polr2i, Polr2j, Polr2l, Polr2m, Polr3a, Polr3b, Polr3c, Polr3d, Polr3e, Polr3f, Polr3g, Polr3gl, Polr3h, Polrmt, Pom121, Pom121l2, Pomgnt1,
Pomgnt2, Pomk, Pomp, Pomt1, Pon2, Pon3, Pop1, Pop4, Pop5, Pop7, Por, Porcn, Pot1a, Pot1b, Pou2af1, Pou2af3, Pou2f1, Pou2f2, Pou3f3, Pou4f1, Pou6f1, Pou6f2, Ppa1, Ppa2, Ppan,
Ppara, Ppard, Ppargc1b, Ppat, Ppcdc, Ppcs, Ppdpf, Ppfia1, Ppfia3, Ppfibp1, Pphln1, Ppia, Ppib, Ppic, Ppid, Ppie, Ppif, Ppig, Ppih, Ppil1, Ppil3, Ppil4, Ppil6, Ppip5k1, Ppl,
Ppm1a, Ppm1b, Ppm1d, Ppm1e, Ppm1f, Ppm1g, Ppm1h, Ppm1j, Ppm1l, Ppm1m, Ppme1, Ppp1ca, Ppp1cb, Ppp1cc, Ppp1r10, Ppp1r12a, Ppp1r12b, Ppp1r12c, Ppp1r13b, Ppp1r13l, Ppp1r14a, Ppp1r14b, Ppp1r14bl, Ppp1r15a, Ppp1r15b,
Ppp1r16a, Ppp1r16b, Ppp1r18, Ppp1r1b, Ppp1r2, Ppp1r21, Ppp1r35, Ppp1r36, Ppp1r3c, Ppp1r3d, Ppp1r3e, Ppp1r7, Ppp1r8, Ppp1r9a, Ppp1r9b, Ppp2ca, Ppp2cb, Ppp2r1a, Ppp2r1b, Ppp2r2a, Ppp2r2b, Ppp2r2d, Ppp2r3d, Ppp2r5a, Ppp2r5b,
Ppp2r5d, Ppp2r5e, Ppp3ca, Ppp3cb, Ppp3r1, Ppp4c, Ppp4r1, Ppp4r2, Ppp4r3a, Ppp4r3b, Ppp4r4, Ppp5c, Ppp6r1, Ppp6r3, Pprc1, Ppt1, Ppt2, Pptc7, Ppwd1, Pqbp1, Pradc1, Prag1, Pramel1, Prc1, Prcd,
Prcp, Prdm1, Prdm10, Prdm11, Prdm13, Prdm15, Prdm16, Prdm2, Prdm4, Prdm6, Prdm9, Prdx1, Prdx2, Prdx3, Prdx4, Prdx5, Prdx6, Preb, Prelid1, Prelid3b, Prep, Prepl, Prex1, Prickle1, Prickle2,
Prickle3, Prickle4, Prim2, Prima1, Primpol, Prkaa1, Prkaa2, Prkab1, Prkab2, Prkaca, Prkacb, Prkag1, Prkag2, Prkag3, Prkar1a, Prkar1b, Prkar2a, Prkar2b, Prkca, Prkcb, Prkcd, Prkce, Prkcg, Prkch, Prkci,
Prkcq, Prkcsh, Prkcz, Prkd2, Prkd3, Prkdc, Prkg1, Prkn, Prkra, Prkrip1, Prkx, Prmt3, Prmt5, Prmt6, Prmt7, Prmt9, Prn, Prnp, Prob1, Prodh, Prok2, Prom2, Prorp, Prorsd1, Pros1,
Proser1, Proser2, Proser3, Prox1, Prpf18, Prpf19, Prpf3, Prpf38a, Prpf38b, Prpf39, Prpf40a, Prpf40b, Prpf6, Prpf8, Prps1, Prpsap1, Prpsap2, Prr12, Prr14, Prr14l, Prr16, Prr18, Prr3, Prr5l, Prrc1,
Prrc2a, Prrc2b, Prrc2c, Prrg1, Prrg4, Prrt1b, Prrt3, Prrt4, Prss16, Prss21, Prss32, Prss36, Prss42, Prss45, Prss48, Prss50, Prtn3, Prune1, Prune2, Prxl2a, Psap, Psat1, Psd, Psd3, Psd4,
Psen1, Psen2, Psip1, Pskh1, Psma1, Psma2, Psma3, Psma4, Psma5, Psma6, Psma7, Psma8, Psmb1, Psmb2, Psmb4, Psmb5, Psmb7, Psmb8, Psmb9, Psmc1, Psmc2, Psmc3, Psmc3ip, Psmc4, Psmc5,
Psmd1, Psmd11, Psmd12, Psmd13, Psmd14, Psmd2, Psmd3, Psmd4, Psmd5, Psmd6, Psmd8, Psmd9, Psme1, Psme2, Psme3, Psme3ip1, Psme4, Psmf1, Psmg1, Psmg2, Psmg3, Psmg4, Pspc1, Psph, Pstk,
Pstpip1, Pstpip2, Ptbp1, Ptbp2, Ptbp3, Ptcd1, Ptcd2, Ptcd3, Ptch1, Ptch2, Ptdss2, Pten, Pter, Ptger1, Ptger4, Ptges2, Ptges3, Ptges3l, Ptgfrn, Ptgr2, Ptgr3, Ptgs1, Ptgs2, Pth1r, Ptk2,
Ptk2b, Ptma, Ptms, Ptov1, Ptp4a1, Ptp4a2, Ptp4a3, Ptpa, Ptpdc1, Ptpn1, Ptpn11, Ptpn12, Ptpn18, Ptpn2, Ptpn21, Ptpn23, Ptpn3, Ptpn4, Ptpn9, Ptpra, Ptprb, Ptprd, Ptpre, Ptprf, Ptprg,
Ptprj, Ptprk, Ptprm, Ptprs, Ptpru, Ptrh1, Ptrh2, Pts, Pttg1, Pttg1ip, Puf60, Pum1, Pum2, Pum3, Pura, Purg, Pus1, Pus10, Pus7, Pus7l, Pusl1, Pwp1, Pwp2, Pwwp2a, Pwwp2b,
Pwwp3a, Pxdc1, Pxk, Pxmp2, Pxmp4, Pxn, Pxylp1, Pycr2, Pycr3, Pygb, Pygl, Pygo1, Pygo2, Pym1, Qars1, Qdpr, Qki, Qng1, Qpctl, Qrfprl, Qrich1, Qrsl1, Qser1, Qsox1, Qtgal,
Qtman, Qtrt1, R3hcc1, R3hcc1l, R3hdm1, R3hdm2, R3hdm4, Rab10, Rab11a, Rab11b, Rab11fip1, Rab11fip2, Rab11fip3, Rab11fip4, Rab11fip5, Rab12, Rab13, Rab14, Rab18, Rab1a, Rab1b, Rab21, Rab22a, Rab23, Rab24

Transcription factor: Smyd3 (SET and MYND domain containing 3)
